microRNA set: NONHSAG044599
Species: Homo sapiens
Database: miEAA, NPInter precursor

microRNAs (2):
hsa-mir-194-2, hsa-mir-411
